# BL4214 (THRAP3)

Organism: Homo sapiens
Source: Harmonizome dataset NURSA Protein Complexes
Set type: protein complex
Association: protein-protein complex associations by identification of protein in complex recovered using IP-MS
Measurement: protein complex by immuno-precipitation followed by mass spectrometry

Genes (368):
ACIN1, ACTB, ACTC1, ACTL6A, AHSA1, ALDOA, ALYREF, ANXA1, ANXA2, API5, ARID2, BAZ1B, BCLAF1, BRD7, BRIX1, C1QBP, CACYBP, CBLL1, CCT6A, CCT8, CDC5L, CDK11A, CHTOP, CLASP1, CPSF6,
CSE1L, CSNK2A1, CSNK2A2, CSNK2B, DAP3, DCD, DDX17, DDX18, DDX21, DDX27, DDX31, DDX39A, DDX3X, DDX3Y, DDX46, DDX5, DDX50, DDX55, DEK, DHX15, DHX9, DIAPH1, DIDO1, DIMT1, DKC1,
DNAH1, DNAJA1, DSP, EBNA1BP2, EEF1A1, EEF1A2, EEF1D, EEF1G, EFTUD2, EIF4A1, EIF4A2, EIF4A3, EIF6, ELAVL1, ENO1, ENO3, EPRS1, ERH, EXOSC10, EXOSC2, EXOSC6, EXOSC7, EXOSC8, EXOSC9, FASN,
FBL, FIP1L1, GAPDH, GAR1, GATAD2A, GID8, GLYR1, GNL3L, GTF2I, GTF3C1, GTF3C3, GTF3C5, GTPBP4, H1-1, H1-10, H1-3, H2BC10, HCFC1, HDAC1, HNRNPA0, HNRNPA1, HNRNPA2B1, HNRNPA3, HNRNPAB, HNRNPC,
HNRNPD, HNRNPF, HNRNPH2, HNRNPK, HNRNPM, HNRNPR, HNRNPU, HNRNPUL2, HP1BP3, HRNR, HSP90AA1, HSP90AB1, HSP90B1, HSPA1B, HSPA1L, HSPA5, HSPA6, HSPA8, HSPA9, HSPB1, HSPD1, IARS1, ICE1, IGFBP3, ILF2,
ILF3, IPO7, IQGAP1, JUP, KDM1A, KHDRBS1, KIF21B, KIF23, KIF6, KIFC1, KPNB1, LARS1, LAS1L, LDHA, LDHB, LMNA, LMNB1, LOC390998, LRPPRC, LUC7L, LUC7L2, LUC7L3, LYAR, MAEA, MAP2K2,
MAP6, MATR3, MKI67, MRPL37, MRPL38, MRPS15, MRPS22, MTCL2, MTREX, MUC20, MYBBP1A, NACA, NAT10, NDRG1, NIBAN2, NIFK, NOLC1, NOP2, NOP56, NOP58, NPM1, NUCLEOLIN, NUDT21, NUMA1, NUP153,
NUP155, NUP43, OBSCN, OSBPL3, PABPC1, PARP1, PAXBP1, PBRM1, PCBP1, PCBP2, PDCD11, PGAM5, PGK1, PHGDH, PKM, PLOD3, POLDIP3, POLR1A, POLR1C, POLR1E, POLR1G, PPIB, PPP1CC, PRDX1, PRDX2,
PRDX6, PRMT1, PRMT5, PRMT8, PRPF19, PRPF40A, PRPF6, PRPF8, PRRC2C, PTBP1, PUF60, PWP2, RALY, RANBP10, RANBP9, RANGAP1, RBM15, RBM23, RBM25, RBM28, RBM39, RBM42, RBMXL1, RCN1, RFC1,
RFC2, RFC3, RFC4, RFC5, RPL10, RPL10A, RPL11, RPL13, RPL13A, RPL14, RPL15, RPL18, RPL18P4, RPL19, RPL23, RPL23A, RPL27, RPL29, RPL3, RPL30, RPL31, RPL35, RPL4, RPL5, RPL6,
RPL7, RPL7A, RPL8, RPLP0, RPLP1, RPLP2, RPS11, RPS13, RPS14, RPS15A, RPS16, RPS17, RPS18, RPS19, RPS2, RPS20, RPS23, RPS25, RPS27A, RPS3, RPS3A, RPS4X, RPS4Y1, RPS6, RPS7,
RPS8, RPS9, RPSA, RRM2, RRP1, RRP12, RSBN1L, RSL1D1, RUVBL1, RUVBL2, RXRB, S100A7, S100A9, SAFB, SART1, SCAF11, SCAF4, SEPTIN2, SF3B1, SF3B3, SFPQ, SFSWAP, SIN3A, SLTM, SMARCA1,
SMARCA4, SMARCA5, SMARCB1, SMARCC2, SMARCD1, SMARCE1, SNRNP200, SNRPA1, SNRPB2, SNRPD3, SNU13, SPATA31H1, SRPK1, SRPK2, SRRM1, SRRT, SRSF1, SRSF11, SRSF5, SYMPK, SYNCRIP, TAF6, TARDBP, TASOR2, TBL3,
TCOF1, TFPT, THRAP3, TKT, TOP1, TOP1MT, TOP2A, TOP2B, TPI1, TRIM21, TRIM28, TRIP13, TRPV1, TSR1, TUBA1B, TUBA3E, TUBB, TUBB4B, TUBB6, U2AF1, U2AF2, UBA1, VIM, VIRMA, WDR26,
WDR3, WDR36, WDR82, WTAP, XRCC6, XRN2, YBX1, YBX3, YPEL5, YWHAB, YWHAE, YWHAG, YWHAQ, YWHAZ, ZBTB43, ZC3HAV1, ZFC3H1, ZNF326
